Organism: Homo sapiens
Source: ChEA3 tissue library, skin
Content: genes co-expressed with the factor in samples of this tissue

Co-expressed genes (300):
CTD-3018O17.5, RP11-441M10.1, OR4C5, RP11-178C3.6, CHCHD4P4, RP11-524O24.2, RP11-40C6.2, ALG1L10P, OR52V1P, POLH, RPL37P25, RP11-3B12.4, MKNK1, ARL4AP2, AC140076.1, FAAH2, AL355480.4, CEP162, RP1-99E18.2, REP15, HMGB1P3, AC079907.1, ZBTB9, RP11-262M14.2, RP11-668G10.2,
RP11-367H5.8, PPP3CC, TMLHE, SSUH2, CSPG4P12, AGER, RP11-107P7.6, RP11-210N13.1, MTRF1L, TDP1, ZNF518A, AC009120.3, PABPC1L, TRIM32, RIDA, SEPTIN1, CNPY3, CFAP144P1, KLHL20, HYKK, TUBB1, RP11-824M15.3, RP3-481F12.1, RP11-587P21.1, RP11-221H10.1,
RP11-384B12.2, GTF2IRD1P1, AK5, RP11-526K21.2, CASP9, EXOSC3, CEPT1, MYRF, RP11-686D22.7, MTND5P15, MAGI2, POMGNT2, RP13-685P2.8, HMGN2P34, WNK4, NDUFS3, RP5-854E16.2, CTD-2033A16.2, RP11-123K3.4, PPHLN1, RP13-228J13.5, NDUFB4P1, ALG1L2, TAF7L, TMEM171,
HNRNPCP9, RP11-74D7.1, LARP1B, TRBV12-4, FRG2B, DDX56, PRR13P5, CTD-2060C23.1, GAPDHP59, TMEM221, GTPBP4, TRIM16L, CSTF1, PIGC, TUT7, RPL39P40, RP11-15B24.5, LRP5L, CHKA, SLC35B1, OR7E2P, AC007040.11, RP11-316K19.3, CYB5R5, SCTR,
RPL7L1P4, RP11-395L14.17, RPL17P26, C18orf54, TMCO4, POLE3, ATP5MC1P5, C17orf107, PTPRQ, POLG, NEMF, SMIM7, AHI1, UNC13B, SMIM11B, COX11P1, ZNF7, RP11-30K9.1, ARF4P2, HNRNPDLP2, SYCP2, BBX, FYTTD1, KCNJ14, PELO,
AC008074.1, YWHABP1, SH3GL3, C1QTNF2, CTD-2583A14.11, DCP1A, RP11-346E8.1, CCDC66, HTR5BP, HMGB1P13, RP11-291O7.1, WI2-89927D4.1, ARGFXP2, AP3M2, ZNF433, ZNF271P, TTLL11, USP26, RTL10, SIGLEC9, LPCAT4, ESF1, ZNF559-ZNF177, TTK, NR2F2,
RP13-104F24.3, MTND1P15, CYB5AP4, RP4-603I14.3, CNN3P1, RP11-347C12.3, CCNB2P1, LARP4B, CBX3P5, FAM133B, RP11-415I12.1, FANCF, GARRE1, GRIK1, ABCD3, CCDC200, MPHOSPH10, SMCO1, RP11-58A11.2, MAP6D1, XRRA1, GTF2IP11, DTNBP1, RP11-544A12.5, GJA9,
NTN5, TMEM150B, CABIN1, RP1-223H12.5, DDC, SNAP23, CTB-159G17.3, RGL3, NANP, OR10V3P, FAM9C, AMZ2P2, TRNT1, RINT1, PNRC2P1, EFCAB12, TARS1, COMMD1, TMPRSS11BNL, AC007326.1, RP11-346I3.2, NXNL1, SRIP2, PHF20L1, AC009967.3,
SETD1A, NMRAL1, SLC52A3, VDAC1P6, TRMT10A, FBXW8, CDC42EP3, GPAA1P2, C1orf146, PNLIPP1, DAXX, MED22, RPL7L1P12, RPL30P11, RP11-23E10.4, SSX3, ZNF875, AC008759.1, IREB2, PLAC9, MICU1, FAM76A, ADH5P3, SLC16A7, CHCHD3,
CCDC138, SPAAR, RP11-79D8.2, IGHVII-30-43, RP11-956A19.1, MT1P1, RP5-859M6.1, EMSY, ZNF33B, AL353898.1, IGHVII-28-2, RASL10B, BLVRA, CBY1, APOF, RP11-294O2.1, TMEM105, CPT1C, STK3, ZNF569, NIP7, MRPS9, SERPINE3, COX7CP1, ZNF546,
VDAC1P2, AC004824.1, AC004824.2, RP11-624J6.2, CCDC77, NECTIN4-AS1, FOXF2, PPFIA1, MLLT10, RPL21P23, PUM3, GCNA, SLCO6A1, DCAF13, ADGRD2, NUP58, RP4-803A2.2, PRELID3A, CCDC136, BDNF, AL691477.1, MED8, AC131263.1, OR7E162P, AC090154.1,
RP11-428L21.2, SS18, CTB-167G5.6, ANXA13, MGAT4EP, ADARB2, RP13-130D24.1, RBM22P2, B3GALNT2, GNPDA2, AC016894.1, MRPS6, OR8S1, TBC1D30, AGO3, RP11-5N19.3, VPS26BP1, PABPC1L2A, SYNPO2L, LNPK, SRL, ARRDC5, TMEM87A, BCCIP, KRT17P7

Transcription factor: ZNF211 (zinc finger protein 211)
